snap25
Homo sapiens, Harmonizome dataset GeneRIF Biological Term Annotations

synaptosomal-associated protein, 25kDa. Synaptic vesicle membrane docking and fusion is mediated by SNAREs (soluble N-ethylmaleimide-sensitive factor attachment protein receptors) located on the vesicle membrane (v-SNAREs) and the target membrane (t-SNAREs). The assembled v-SNARE/t-SNARE complex consists of a bundle of four helices, one of which is supplied by v-SNARE and the other three by t-SNARE. For t-SNAREs on the plasma membrane, the protein syntaxin supplies one helix and the protein encoded by this gene contributes the other two. Therefore, this gene product is a presynaptic plasma membrane protein involved in the regulation of neurotransmitter release. Two alternative transcript variants encoding different protein isoforms have been described for this gene. [provided by RefSeq, Jul 2008] (NCBI Entrez Gene Database, 6616)

Set type: biological term
Association: gene-biological term associations from literature-supported statements describing functions of genes
Measurement: association by literature curation

Genes (23):
ORAI1 KIF5B NET1 CACNA1D EEA1 SNAPIN ZAN THY1 SNAP25 VAMP1 MIR128-1 SYP STX1A MAPT OTOF KCNB1 SNAP23 CTNNB1 VAMP2 APOE SYT1 SHBG SYT2
